# Leukemia_Sun07_283genes

Organism: Homo sapiens
Source: GeneSigDB
Tissue: Leukemia
Study organism: Human
Platform: Custom cDNA Array
Source paper: PMID 17571080, SuppTable2b1

Supplementary Table 2b. Differentially expressed genes in M4Eo compared with M4 from the Pathway microarray with p values < 0.05

Genes (242):
ADGRE5, AK2, AKT1, ALCAM, AREG, ATF4, ATP5F1B, ATP5MF, ATP5MG, ATP5PB, ATP5PF, BARD1, BCL2, BCL2L2, BDKRB2, BEST1, BLK, BMP2, CALM1, CAMK2A, CASP8, CBFA2T3, CBFB, CCDC6, CCND1,
CCND2, CD34, CD37, CD40LG, CD52, CD72, CD82, CD99, CDC25A, CDH4, CDK2, CDK6, CDKN1C, CEBPA, CEBPD, CEBPE, CEBPG, CNPY3, COX4I1, COX5B, COX7A2, COX7B, COX7C, COX8A, COXFA4,
CSNK1A1, CSNK1G2, CSNK2B, CTSL, DDB2, DDIT3, DGKZ, DOK1, DUSP1, E2F1, EFNA1, EFNB1, EGR1, ELF1, ELF3, ELK4, EML1, EMP1, EPCAM, EPHA1, EPHA7, ERBB2, ERBB3, ERCC1, ESR1,
ETS2, ETV1, F2R, F3, FADD, FGFR1, FGR, FLNA, FLT3, FLT3LG, FOXN3, FOXO1, FYN, GADD45A, GAPDH, GATA1, GATA2, GDF15, GLI1, HCK, HHEX, HLF, HMGA1, HMGB2, HNRNPH2,
HPRT1, HUNK, ICAM1, ID2, IFNGR1, IGF1R, IGF2R, IL10, IL13, IL1A, ILK, INPP4B, IRF4, IRF8, ITGA6, ITGA9, ITGAL, ITGAV, ITGB1, ITGB2, ITK, ITPK1, JUND, KIT, KLF10,
LAG3, LCAT, LTBR, LYZ, MAFG, MAP2K5, MCL1, MDM4, MPL, MTNR1A, MYB, MYL2, NBL1, NDUFA1, NDUFA6, NDUFB7, NDUFC1, NDUFC2, NDUFS4, NDUFS5, NDUFV2, NFKB2, NFKBIA, NKTR, NME2,
NME3, NOP10, NOTCH4, NRG1, NXT2, PBX3, PCDH1, PDGFRB, PDK4, PEX6, PIGF, PIM1, PKD1, PLAU, PLAUR, PLEK, PLIN2, PML, POLA2, POLB, POU2AF1, PPP1CC, PPP2CA, PRKACA, PRKACB,
PRKAR1A, PRKAR2B, PRKCB, PRKCD, PTCH1, PTK7, PTPN12, PTPN7, PTPRK, RAB1A, RAB29, RAB4A, RAB5IF, RAD23B, RALB, RARB, RB1, RHOA, RHOB, RIPK3, RPA1, RPL10, RUNX3, SATB1, SDHA,
SDHB, SELP, SESN1, SKAP1, SOD2, SOX4, SPARC, STAT2, STAT5A, STK11, STK17A, TACSTD2, TAL1, TFAP4, THBS2, THPO, TK2, TM4SF1, TNFAIP3, TNFSF12, TP73, TTN, TXK, TYMP, UCP2,
UQCR11, UQCRC1, UQCRC2, UQCRFS1, USP8, VCAM1, VIM, VWF, WNT2, WT1, XRCC2, XRCC3, YWHAZ, ZFHX3, ZMYM2, ZNF133, ZNF91
